Cell cycle
Danio rerio, FishEnrichr library KEGG 2019

Set type: genes taking part in a curated pathway

Genes (139):
- gsk3ba (glycogen synthase kinase 3 beta, genome duplicate a)
- mcm5 (minichromosome maintenance complex component 5)
- ccnh (cyclin H)
- skp1 (S-phase kinase-associated protein 1)
- cdkn1ba (cyclin dependent kinase inhibitor 1Ba)
- ccnb2 (cyclin B2)
- anapc10 (anaphase promoting complex subunit 10)
- orc2 (origin recognition complex, subunit 2)
- ywhag1 (3-monooxygenase/tryptophan 5-monooxygenase activation protein, gamma polypeptide 1)
- mad2l1 (MAD2 mitotic arrest deficient-like 1 (yeast))
- stag2b (STAG2 cohesin complex component b)
- chek1 (checkpoint kinase 1)
- espl1 (extra spindle pole bodies like 1, separase)
- mycb (MYC proto-oncogene, bHLH transcription factor b)
- mdm2 (MDM2 proto-oncogene)
- ywhaba (tyrosine 3-monooxygenase/tryptophan 5-monooxygenase activation protein, beta polypeptide a)
- tfdp1a (transcription factor Dp-1, a)
- ccna1 (cyclin A1)
- abl1 (ABL proto-oncogene 1, non-receptor tyrosine kinase)
- rbl1 (retinoblastoma-like 1 (p107))
- anapc11 (APC11 anaphase promoting complex subunit 11 homolog (yeast))
- tgfb1a (transforming growth factor, beta 1a)
- e2f4 (E2F transcription factor 4)
- cul1b (cullin 1b)
- plk1 (polo-like kinase 1 (Drosophila))
- cdc7 (cell division cycle 7 homolog (S. cerevisiae))
- smad3a (SMAD family member 3a)
- cdc26 (cell division cycle 26 homolog)
- ccnb1l (cyclin B1, like)
- ccna2 (cyclin A2)
- chek2 (checkpoint kinase 2)
- e2f1 (E2F transcription factor 1)
- rbx1 (ring-box 1, E3 ubiquitin protein ligase)
- ccnd1 (cyclin D1)
- pcna (proliferating cell nuclear antigen)
- ywhabb (tyrosine 3-monooxygenase/tryptophan 5-monooxygenase activation protein, beta polypeptide b)
- pkmyt1 (protein kinase, membrane associated tyrosine/threonine 1)
- zbtb17 (zinc finger and BTB domain containing 17)
- stag2a (STAG2 cohesin complex component a)
- cdk2 (cyclin dependent kinase 2)
- tgfb3 (transforming growth factor, beta 3)
- crebbpb (CREB binding lysine acetyltransferase b)
- atr (ATR checkpoint kinase)
- ep300b (EP300 lysine acetyltransferase b)
- ccnb3 (cyclin B3)
- mad1l1 (mitotic arrest deficient 1 like 1)
- ccnd2a (cyclin D2, a)
- skp2 (S-phase kinase-associated protein 2, E3 ubiquitin protein ligase)
- crebbpa (CREB binding lysine acetyltransferase a)
- cdk6 (cyclin dependent kinase 6)
- ywhae2 (tyrosine 3-monooxygenase/tryptophan 5-monooxygenase activation protein, epsilon polypeptide 2)
- mcm6 (minichromosome maintenance complex component 6)
- cdc16 (cell division cycle 16 homolog (S. cerevisiae))
- cdkn2c (cyclin dependent kinase inhibitor 2C)
- anapc1 (anaphase promoting complex subunit 1)
- bub3 (BUB3 mitotic checkpoint protein)
- cdc20 (cell division cycle 20 homolog)
- smad10a (SMAD family member 10a)
- cdk1 (cyclin dependent kinase 1)
- cdc14ab (cell division cycle 14Ab)
- mad2l2 (mitotic arrest deficient 2 like 2)
- anapc7 (anaphase promoting complex subunit 7)
- prkdc (protein kinase, DNA-activated, catalytic subunit)
- e2f3 (E2F transcription factor 3)
- cdk4 (cyclin dependent kinase 4)
- cdc14aa (cell division cycle 14Aa)
- pttg1 (PTTG1 regulator of sister chromatid separation, securin)
- tfdp2 (transcription factor Dp-2)
- smc3 (structural maintenance of chromosomes 3)
- anapc5 (anaphase promoting complex subunit 5)
- cdk7 (cyclin dependent kinase 7)
- ttk (ttk protein kinase)
- smc1al (structural maintenance of chromosomes 1A, like)
- atm (ATM serine/threonine kinase)
- stag1a (STAG1 cohesin complex component a)
- gadd45bb (growth arrest and DNA damage inducible beta b)
- orc5 (origin recognition complex, subunit 5)
- cdkn2d (cyclin dependent kinase inhibitor 2D)
- gadd45ga (growth arrest and DNA damage inducible gamma a)
- cdc6 (cell division cycle 6 homolog (S. cerevisiae))
- anapc2 (anaphase promoting complex subunit 2)
- tp53 (tumor protein p53)
- cdc23 (CDC23 (cell division cycle 23, yeast, homolog))
- rb1 (retinoblastoma 1)
- mcm7 (minichromosome maintenance complex component 7)
- stag1b (STAG1 cohesin complex component b)
- orc6 (origin recognition complex, subunit 6)
- rbl2 (retinoblastoma-like 2 (p130))
- cdc14b (cell division cycle 14B)
- mcm3l (MCM3 minichromosome maintenance deficient 3 (S. cerevisiae), like)
- smc1b (structural maintenance of chromosomes 1B)
- bub1bb (BUB1 mitotic checkpoint serine/threonine kinase Bb)
- cdkn1bb (cyclin dependent kinase inhibitor 1Bb)
- orc3 (origin recognition complex, subunit 3)
- ccnb1 (cyclin B1)
- tgfb1b (transforming growth factor, beta 1b)
- wee1 (WEE1 G2 checkpoint kinase)
- mcm2 (minichromosome maintenance complex component 2)
- ccne2 (cyclin E2)
- ywhah (tyrosine 3-monooxygenase/tryptophan 5-monooxygenase activation protein, eta polypeptide)
- ywhag2 (3-monooxygenase/tryptophan 5-monooxygenase activation protein, gamma polypeptide 2)
- e2f5 (E2F transcription factor 5)
- ywhaqa (tyrosine 3-monooxygenase/tryptophan 5-monooxygenase activation protein, theta polypeptide a)
- mcm6l (MCM6 minichromosome maintenance deficient 6, like)
- e2f2 (E2F transcription factor 2)
- mcm4 (minichromosome maintenance complex component 4)
- smad4a (SMAD family member 4a)
- hdac1 (histone deacetylase 1)
- rad21b (RAD21 cohesin complex component b)
- dbf4 (DBF4-CDC7 kinase regulatory subunit)
- gsk3aa (glycogen synthase kinase 3 alpha a)
- cdc25b (cell division cycle 25B)
- tgfb2 (transforming growth factor, beta 2)
- cdc27 (cell division cycle 27)
- gadd45ba (growth arrest and DNA damage inducible beta a)
- smad2 (SMAD family member 2)
- bub1 (BUB1 mitotic checkpoint serine/threonine kinase)
- smc1a (structural maintenance of chromosomes 1A)
- wee2 (WEE2 oocyte meiosis inhibiting kinase)
- mcm3 (minichromosome maintenance complex component 3)
- orc4 (origin recognition complex, subunit 4)
- orc1 (origin recognition complex, subunit 1)
- gadd45aa (growth arrest and DNA damage inducible alpha a)
- cdkn1ca (cyclin dependent kinase inhibitor 1Ca)
- ep300a (EP300 lysine acetyltransferase a)
- gadd45ab (growth arrest and DNA damage inducible alpha b)
- ywhaqb (tyrosine 3-monooxygenase/tryptophan 5-monooxygenase activation protein, theta polypeptide b)
- cdk21 (cyclin-dependent kinase 21)
- rad21a (RAD21 cohesin complex component a)
- ywhabl (tyrosine 3-monooxygenase/tryptophan 5-monooxygenase activation protein, beta polypeptide like)
- cdc45 (CDC45 cell division cycle 45 homolog (S. cerevisiae))
- cul1a (cullin 1a)
- ywhae1 (tyrosine 3-monooxygenase/tryptophan 5-monooxygenase activation protein, epsilon polypeptide 1)
- anapc13 (anaphase promoting complex subunit 13)
- fzr1a (fizzy and cell division cycle 20 related 1a)
- cdkn1a (cyclin dependent kinase inhibitor 1A)
- ccne1 (cyclin E1)
- anapc4 (anaphase promoting complex subunit 4)
- ywhaz (tyrosine 3-monooxygenase/tryptophan 5-monooxygenase activation protein, zeta polypeptide)
